Organism: Homo sapiens
Source: GeneSigDB
Tissue: Colon
Study organism: Human
Platform: affy_HG-U95Av2
Source paper: PMID 16143142, Table41

Genes (53):
ANP32E, ASXL1, ATP5F1A, ATP5F1D, BCL10, CASP2, CHUK, CNOT9, CTNNB1, DLGAP4, FGFBP1, GATAD1, GOSR1, HNRNPL, IL27RA, LTN1, MAPRE1, ME2, MED22, MYBL2, NARS1, NCOA6, NDUFC1, PLAGL2, PRKCI,
PRPF6, PURA, RAB3GAP1, RAE1, RALY, RP11-317N8.2, RTN4, SEPTIN9, SKIC3, SMAD4, SMG5, SNORD58A, STAU1, STX16, TGFBR2, TM9SF4, TNFSF9, TSPAN31, TSPYL1, TSR2, TTI1, UVRAG, VAPB, VEGFB, WDR43,
YWHAB, Y_RNA, ZC3HAV1

Signature: Colon_diPietro05_54genes
Table 4. MMR-Related Epithelial Cell Signature Genes a Statistically significant MMR-related differences observed in cancers and those observed in cell lines (both assessed with the Mann?Whitney test with a false discovery rate of 0.05 and Benjamini?Hochberg multiple testing correction).
